# regulation of transcription by RNA polymerase II (part 2 of 2)

Organism: Homo sapiens
Source: Gene Ontology annotations
Aspect: biological process
Further genes annotated only to more specific terms: 1030
Evidence codes: EXP inferred from experiment; IBA biological aspect of ancestor; IDA direct assay; IEA electronic annotation; IGI genetic interaction; IMP mutant phenotype; IPI physical interaction; ISS sequence or structural similarity; NAS non-traceable author statement; TAS traceable author statement

Any process that modulates the frequency, rate or extent of transcription mediated by RNA polymerase II.

Genes annotated directly: involved in, IEA, continued:
- CDK11A (cyclin dependent kinase 11A)
- CDK11B (cyclin dependent kinase 11B)
- CGGBP1 (CGG triplet repeat binding protein 1)
- CREBL2 (cAMP responsive element binding protein like 2)
- CTDP1 (CTD phosphatase 1)
- CTDSP2 (CTD small phosphatase 2)
- CTDSPL (CTD small phosphatase like)
- CTDSPL2 (CTD small phosphatase like 2)
- CTR9 (CTR9 component of Paf1/RNA polymerase II complex)
- DDN (dendrin)
- DMRTC2 (DMRT like family C2)
- DYRK1A (dual specificity tyrosine phosphorylation regulated kinase 1A)
- FAM170A (family with sequence similarity 170 member A)
- FOXH1 (forkhead box H1)
- FOXN2 (forkhead box N2)
- FOXN3 (forkhead box N3)
- FOXR2 (forkhead box R2)
- GATA1 (GATA binding protein 1)
- GATA2 (GATA binding protein 2)
- GATA3 (GATA binding protein 3)
- GATA4 (GATA binding protein 4)
- GATA5 (GATA binding protein 5)
- GATA6 (GATA binding protein 6)
- GLI4 (GLI family zinc finger 4)
- GSX2 (GS homeobox 2)
- GTF2IRD2 (GTF2I repeat domain containing 2)
- GTF2IRD2B (GTF2I repeat domain containing 2B)
- HLX (H2.0 like homeobox)
- HOXC12 (homeobox C12)
- HOXD12 (homeobox D12)
- MAPK1 (mitogen-activated protein kinase 1)
- MBD2 (methyl-CpG binding domain protein 2)
- MED10 (mediator complex subunit 10)
- MED11 (mediator complex subunit 11)
- MED12 (mediator complex subunit 12)
- MED12L (mediator complex subunit 12L)
- MED13 (mediator complex subunit 13)
- MED13L (mediator complex subunit 13L)
- MED18 (mediator complex subunit 18)
- MED19 (mediator complex subunit 19)
- MED22 (mediator complex subunit 22)
- MED9 (mediator complex subunit 9)
- MYT1 (myelin transcription factor 1)
- NCK1 (NCK adaptor protein 1)
- NCK2 (NCK adaptor protein 2)
- NFXL1 (nuclear transcription factor, X-box binding like 1)
- NIPBL (NIPBL cohesin loading factor)
- NRIP1 (nuclear receptor interacting protein 1)
- PPP2CA (protein phosphatase 2 catalytic subunit alpha)
- RB1 (RB transcriptional corepressor 1)
- RBL1 (RB transcriptional corepressor like 1)
- RBL2 (RB transcriptional corepressor like 2)
- RBPJL (recombination signal binding protein for immunoglobulin kappa J region like)
- RPAP2 (RNA polymerase II associated protein 2)
- SOHLH1 (spermatogenesis and oogenesis specific basic helix-loop-helix 1)
- SSU72 (SSU72 homolog, RNA polymerase II CTD phosphatase)
- SSU72L1 (SSU72 like 1)
- SSU72L2 (SSU72 like 2)
- SSU72L3 (SSU72 like 3)
- SSU72L4 (SSU72 like 4)
- SSU72L5 (SSU72 like 5)
- SSU72L6 (SSU72 like 6)
- SUPT5H (SPT5 homolog, DSIF elongation factor subunit)
- TFAP2B (transcription factor AP-2 beta)
- TPRX1 (tetrapeptide repeat homeobox 1)
- TPRXL (tetrapeptide repeat homeobox like (pseudogene))
- TRAK2 (trafficking kinesin protein 2)
- TSC22D1 (TSC22 domain family member 1)
- TSC22D2 (TSC22 domain family member 2)
- TSC22D3 (TSC22 domain family member 3)
- TSC22D4 (TSC22 domain family member 4)
- UNCX (UNC homeobox)
- VSX1 (visual system homeobox 1)
- ZBTB11 (zinc finger and BTB domain containing 11)
- ZBTB49 (zinc finger and BTB domain containing 49)
- ZFAT (zinc finger and AT-hook domain containing)
- ZFPM1 (zinc finger protein, FOG family member 1)
- ZFPM2 (zinc finger protein, FOG family member 2)
- ZNF100 (zinc finger protein 100)
- ZNF114 (zinc finger protein 114)
- ZNF138 (zinc finger protein 138)
- ZNF195 (zinc finger protein 195)
- ZNF217 (zinc finger protein 217)
- ZNF221 (zinc finger protein 221)
- ZNF253 (zinc finger protein 253)
- ZNF257 (zinc finger protein 257)
- ZNF273 (zinc finger protein 273)
- ZNF280A (zinc finger protein 280A)
- ZNF280B (zinc finger protein 280B)
- ZNF280C (zinc finger protein 280C)
- ZNF280D (zinc finger protein 280D)
- ZNF331 (zinc finger protein 331)
- ZNF341 (zinc finger protein 341)
- ZNF423 (zinc finger protein 423)
- ZNF430 (zinc finger protein 430)
- ZNF460 (zinc finger protein 460)
- ZNF479 (zinc finger protein 479)
- ZNF486 (zinc finger protein 486)
- ZNF492 (zinc finger protein 492)
- ZNF502 (zinc finger protein 502)
- ZNF506 (zinc finger protein 506)
- ZNF516 (zinc finger protein 516)
- ZNF519 (zinc finger protein 519)
- ZNF562 (zinc finger protein 562)
- ZNF626 (zinc finger protein 626)
- ZNF628 (zinc finger protein 628)
- ZNF646 (zinc finger protein 646)
- ZNF648 (zinc finger protein 648)
- ZNF66 (zinc finger protein 66)
- ZNF664 (zinc finger protein 664)
- ZNF676 (zinc finger protein 676)
- ZNF679 (zinc finger protein 679)
- ZNF680 (zinc finger protein 680)
- ZNF713 (zinc finger protein 713)
- ZNF714 (zinc finger protein 714)
- ZNF716 (zinc finger protein 716)
- ZNF722 (zinc finger protein 722)
- ZNF723 (zinc finger protein 723)
- ZNF730 (zinc finger protein 730)
- ZNF735 (zinc finger protein 735)
- ZNF85 (zinc finger protein 85)
- ZNF876P (zinc finger protein 876, pseudogene)
- ZNF90 (zinc finger protein 90)
- ZNF98 (zinc finger protein 98)

Genes annotated directly: involved in, IEA; IBA (59):
- POU3F1 (POU class 3 homeobox 1)
- E2F8 (E2F transcription factor 8)
- ELF4 (E74 like ETS transcription factor 4)
- FOSB (FosB proto-oncogene, AP-1 transcription factor subunit)
- E2F6 (E2F transcription factor 6)
- E2F1 (E2F transcription factor 1)
- ETV1 (ETS variant transcription factor 1)
- POU3F3 (POU class 3 homeobox 3)
- ETV4 (ETS variant transcription factor 4)
- ERFL (ETS repressor factor like)
- TADA2B (transcriptional adaptor 2B)
- GABPA (GA binding protein transcription factor subunit alpha)
- MED1 (mediator complex subunit 1)
- ARID3C (AT-rich interaction domain 3C)
- NHLH2 (nescient helix-loop-helix 2)
- NHLH1 (nescient helix-loop-helix 1)
- ETV3 (ETS variant transcription factor 3)
- ELK4 (ETS transcription factor ELK4)
- ETV6 (ETS variant transcription factor 6)
- ELK3 (ETS transcription factor ELK3)
- EPC2 (enhancer of polycomb 2)
- E2F2 (E2F transcription factor 2)
- EHF (ETS homologous factor)
- ETV3L (ETS variant transcription factor 3 like)
- GRHL3 (grainyhead like transcription factor 3)
- E2F7 (E2F transcription factor 7)
- MED4 (mediator complex subunit 4)
- HOXD1 (homeobox D1)
- ARID3B (AT-rich interaction domain 3B)
- ETV5 (ETS variant transcription factor 5)
- E2F3 (E2F transcription factor 3)
- MED8 (mediator complex subunit 8)
- HOXA1 (homeobox A1)
- ETV2 (ETS variant transcription factor 2)
- ERG (ETS transcription factor ERG)
- E2F4 (E2F transcription factor 4)
- ETS2 (ETS proto-oncogene 2, transcription factor)
- SPIC (Spi-C transcription factor)
- ELK1 (ETS transcription factor ELK1)
- ETV7 (ETS variant transcription factor 7)
- GRHL1 (grainyhead like transcription factor 1)
- FLI1 (Fli-1 proto-oncogene, ETS transcription factor)
- POU3F4 (POU class 3 homeobox 4)
- SPDEF (SAM pointed domain containing ETS transcription factor)
- HNF1B (HNF1 homeobox B)
- HOXB1 (homeobox B1)
- ELF1 (E74 like ETS transcription factor 1)
- SPI1 (Spi-1 proto-oncogene)
- LYL1 (LYL1 basic helix-loop-helix family member)
- ERF (ETS2 repressor factor)
- JDP2 (Jun dimerization protein 2)
- EPC1 (enhancer of polycomb 1)
- ARID3A (AT-rich interaction domain 3A)
- E2F5 (E2F transcription factor 5)
- FEV (FEV transcription factor, ETS family member)
- ELF5 (E74 like ETS transcription factor 5)
- ELF3 (E74 like ETS transcription factor 3)
- ETS1 (ETS proto-oncogene 1, transcription factor)
- TAL2 (TAL bHLH transcription factor 2)

Genes annotated directly: involved in, ISS; IEA (5):
- ADNP (activity dependent neuroprotector homeobox)
- ATOH7 (atonal bHLH transcription factor 7)
- EPOP (elongin BC and polycomb repressive complex 2 associated protein)
- MYT1L (myelin transcription factor 1 like)
- USP16 (ubiquitin specific peptidase 16)

Genes annotated directly: involved in, ISS (8):
- ASCL3 (achaete-scute family bHLH transcription factor 3)
- HMOX1 (heme oxygenase 1)
- JMY (junction mediating and regulatory protein, p53 cofactor)
- MAPK14 (mitogen-activated protein kinase 14)
- MEIOSIN (meiosis initiator)
- PPARG (peroxisome proliferator activated receptor gamma)
- STRA8 (stimulated by retinoic acid 8)
- TRAK1 (trafficking kinesin protein 1)

Genes annotated directly: involved in, IBA; IEA (25):
RORA FOXA3 ZBTB47 CDX1 FOXO1 ZNF652 BCL11A ZFP91 DEAF1 ZNF148 ZNF692 SATB2 RORC DLX1 ESRRB SATB1 SP1 ZNF653 BARHL2 CDX4 ZFHX3 HOXB3 SP100 SALL2 CDX2

Genes annotated directly: involved in, ISS; IBA; IEA (5):
FOXO3, FOXS1, RFX2, TBX2, ZNF609

Genes annotated directly: involved in, ISS; IBA (5):
KLF17, POU5F1, REPIN1, VRTN, WT1

Shown not to apply (2):
- STAT1 : involved in, IDA PMID:10820245
- SRA1 (steroid receptor RNA activator 1): involved in, IMP PMID:24486609

Complexes and other annotated entities (195):
- AP-1 transcription factor complex FOS-JUN-NFATC2: involved in, NAS PMID:9510247
- Brain-specific SWI/SNF ATP-dependent chromatin remodeling complex, ARID1A-SMARCA2 variant: involved in, NAS PMID:17920018
- Brain-specific SWI/SNF ATP-dependent chromatin remodeling complex, ARID1A-SMARCA4 variant: involved in, NAS PMID:17920018
- Brain-specific SWI/SNF ATP-dependent chromatin remodeling complex, ARID1B-SMARCA2 variant: involved in, NAS PMID:17920018
- Brain-specific SWI/SNF ATP-dependent chromatin remodeling complex, ARID1B-SMARCA4 variant: involved in, NAS PMID:17920018
- bZIP transcription factor complex, ATF1-ATF1: involved in, IDA PMID:1655749
- bZIP transcription factor complex, ATF1-BACH1: involved in, NAS PMID:1655749
- bZIP transcription factor complex, ATF1-NFIL3: involved in, NAS PMID:1655749
- bZIP transcription factor complex, ATF2-ATF2: involved in, NAS PMID:23661758
- bZIP transcription factor complex, ATF2-ATF3: involved in, NAS PMID:23661758
- bZIP transcription factor complex, ATF2-ATF4: involved in, NAS PMID:23661758
- bZIP transcription factor complex, ATF2-ATF7: involved in, NAS PMID:23661758
- bZIP transcription factor complex, ATF2-BACH1: involved in, NAS PMID:20102225
- bZIP transcription factor complex, ATF2-BATF: involved in, NAS PMID:23661758
- bZIP transcription factor complex, ATF2-BATF3: involved in, NAS PMID:20102225
- bZIP transcription factor complex, ATF2-DDIT3: involved in, NAS PMID:20102225
- bZIP transcription factor complex, ATF2-FOS: involved in, NAS PMID:20102225
- bZIP transcription factor complex, ATF2-FOSL1: involved in, NAS PMID:28186491
- bZIP transcription factor complex, ATF2-FOSL2: involved in, NAS PMID:20102225
- bZIP transcription factor complex, ATF2-JUN: involved in, NAS PMID:20102225
- bZIP transcription factor complex, ATF2-JUNB: involved in, NAS PMID:20102225
- bZIP transcription factor complex, ATF2-JUND: involved in, NAS PMID:20102225
- bZIP transcription factor complex, ATF3-ATF4: involved in, NAS PMID:28186491
- bZIP transcription factor complex, ATF3-ATF7: involved in, NAS PMID:20102225
- bZIP transcription factor complex, ATF3-BATF: involved in, NAS PMID:23661758
- bZIP transcription factor complex, ATF3-BATF3: involved in, NAS PMID:20102225
- bZIP transcription factor complex, ATF3-CEBPA: involved in, NAS PMID:23661758
- bZIP transcription factor complex, ATF3-CEBPB: involved in, NAS PMID:20102225
- bZIP transcription factor complex, ATF3-CEBPE: involved in, NAS PMID:23661758
- bZIP transcription factor complex, ATF3-CEBPG: involved in, NAS PMID:20102225
- bZIP transcription factor complex, ATF3-DDIT3: involved in, IDA PMID:8622660
- bZIP transcription factor complex, ATF3-FOS: involved in, NAS PMID:23661758
- bZIP transcription factor complex, ATF3-FOSL1: involved in, NAS PMID:23661758
- bZIP transcription factor complex, ATF3-FOSL2: involved in, NAS PMID:20102225
- bZIP transcription factor complex, ATF3-JUNB: involved in, NAS PMID:20102225
- bZIP transcription factor complex, ATF3-MAFF: involved in, NAS PMID:23661758
- bZIP transcription factor complex, ATF3-MAFG: involved in, NAS PMID:23661758
- bZIP transcription factor complex, ATF4-ATF4: involved in, NAS PMID:23661758
- bZIP transcription factor complex, ATF4-BATF: involved in, NAS PMID:23661758
- bZIP transcription factor complex, ATF4-BATF2: involved in, NAS PMID:23661758
- bZIP transcription factor complex, ATF4-BATF3: involved in, NAS PMID:23661758
- bZIP transcription factor complex, ATF4-CEBPA: involved in, NAS PMID:23661758
- bZIP transcription factor complex, ATF4-CEBPB: involved in, NAS PMID:20102225
- bZIP transcription factor complex, ATF4-CEBPD: involved in, NAS PMID:20102225
- bZIP transcription factor complex, ATF4-CEBPE: involved in, NAS PMID:23661758
- bZIP transcription factor complex, ATF4-CEBPG: involved in, NAS PMID:23661758
- bZIP transcription factor complex, ATF4-CREB3: involved in, NAS PMID:23661758
- bZIP transcription factor complex, ATF4-DDIT3: involved in, NAS PMID:23661758
- bZIP transcription factor complex, ATF4-FOS: involved in, NAS PMID:23661758
- bZIP transcription factor complex, ATF4-FOSL1: involved in, NAS PMID:23661758
- bZIP transcription factor complex, ATF4-JUN: involved in, NAS PMID:23661758
- bZIP transcription factor complex, ATF4-JUNB: involved in, NAS PMID:23661758
- bZIP transcription factor complex, ATF4-MAF: involved in, NAS PMID:23661758
- bZIP transcription factor complex, ATF4-MAFB: involved in, NAS PMID:23661758
- bZIP transcription factor complex, ATF4-NFE2: involved in, NAS PMID:23661758
- bZIP transcription factor complex, ATF4-NFE2L1: involved in, NAS PMID:20102225
- bZIP transcription factor complex, ATF4-NFE2L2: involved in, NAS PMID:23661758
- bZIP transcription factor complex, ATF4-NFE2L3: involved in, NAS PMID:20102225
- bZIP transcription factor complex, ATF5-BATF: involved in, NAS PMID:20102225
- bZIP transcription factor complex, ATF5-CEBPA: involved in, NAS PMID:23661758
- bZIP transcription factor complex, ATF5-CEBPE: involved in, NAS PMID:23661758
- bZIP transcription factor complex, ATF5-CEBPG: involved in, NAS PMID:23661758
- bZIP transcription factor complex, ATF6-ATF6: involved in, NAS PMID:23661758
- bZIP transcription factor complex, ATF6-ATF6B: involved in, NAS PMID:23661758
- bZIP transcription factor complex, ATF6-XBP1: involved in, NAS PMID:23661758
- bZIP transcription factor complex, ATF6B-ATF6B: involved in, NAS PMID:23661758
- bZIP transcription factor complex, ATF6B-CREBZF: involved in, NAS PMID:23661758
- bZIP transcription factor complex, ATF6B-XBP1: involved in, NAS PMID:23661758
- bZIP transcription factor complex, ATF7-ATF7: involved in, NAS PMID:20102225
- bZIP transcription factor complex, ATF7-BACH1: involved in, NAS PMID:20102225
- bZIP transcription factor complex, ATF7-CEBPG: involved in, NAS PMID:20102225
- bZIP transcription factor complex, ATF7-DDIT3: involved in, NAS PMID:20102225
- bZIP transcription factor complex, ATF7-FOS: involved in, NAS PMID:20102225
- bZIP transcription factor complex, ATF7-FOSL2: involved in, NAS PMID:20102225
- bZIP transcription factor complex, ATF7-JUN: involved in, NAS PMID:20102225
- bZIP transcription factor complex, ATF7-JUNB: involved in, NAS PMID:20102225
- bZIP transcription factor complex, ATF7-JUND: involved in, NAS PMID:20102225
- bZIP transcription factor complex, ATF7-NFE2: involved in, NAS PMID:20102225
- bZIP transcription factor complex, ATF7-NFE2L1: involved in, NAS PMID:20102225
- bZIP transcription factor complex, BACH1-BACH1: involved in, NAS PMID:23661758
- bZIP transcription factor complex, BACH1-BATF: involved in, NAS PMID:20102225
- bZIP transcription factor complex, BACH1-CREB1: involved in, NAS PMID:20102225
- bZIP transcription factor complex, BACH1-DDIT3: involved in, NAS PMID:23661758
- bZIP transcription factor complex, BACH1-FOS: involved in, NAS PMID:20102225
- bZIP transcription factor complex, BACH2-BATF3: involved in, NAS PMID:23661758
- bZIP transcription factor complex, BACH2-NFE2L1: involved in, NAS PMID:23661758
- bZIP transcription factor complex, BACH2-NFE2L3: involved in, NAS PMID:23661758
- bZIP transcription factor complex, BATF-BATF: involved in, NAS PMID:23661758
- bZIP transcription factor complex, BATF-BATF3: involved in, NAS PMID:23661758
- bZIP transcription factor complex, BATF-CEBPA: involved in, NAS PMID:23661758
- bZIP transcription factor complex, BATF-CEBPB: involved in, NAS PMID:20102225
- bZIP transcription factor complex, BATF-CEBPD: involved in, NAS PMID:20102225
- bZIP transcription factor complex, BATF-CEBPE: involved in, NAS PMID:23661758
- bZIP transcription factor complex, BATF-CEBPG: involved in, NAS PMID:23661758
- bZIP transcription factor complex, BATF-DBP: involved in, NAS PMID:23661758
- bZIP transcription factor complex, BATF-DDIT3: involved in, NAS PMID:23661758
- bZIP transcription factor complex, BATF-HLF: involved in, NAS PMID:23661758
- bZIP transcription factor complex, BATF-JUN: involved in, NAS PMID:23661758
- bZIP transcription factor complex, BATF-JUNB: involved in, NAS PMID:23661758
- bZIP transcription factor complex, BATF-JUND: involved in, NAS PMID:20102225
- bZIP transcription factor complex, BATF-NFE2L1: involved in, NAS PMID:20102225
- bZIP transcription factor complex, BATF-NFIL3: involved in, NAS PMID:23661758
- bZIP transcription factor complex, BATF2-CEBPA: involved in, NAS PMID:23661758
- bZIP transcription factor complex, BATF2-CEBPE: involved in, NAS PMID:23661758
- bZIP transcription factor complex, BATF2-CEBPG: involved in, NAS PMID:23661758
- bZIP transcription factor complex, BATF2-DBP: involved in, NAS PMID:23661758
- bZIP transcription factor complex, BATF2-DDIT3: involved in, NAS PMID:23661758
- bZIP transcription factor complex, BATF2-HLF: involved in, NAS PMID:23661758
- bZIP transcription factor complex, BATF2-JUN: involved in, NAS PMID:23661758
- bZIP transcription factor complex, BATF2-JUNB: involved in, NAS PMID:23661758
- bZIP transcription factor complex, BATF2-MAFF: involved in, NAS PMID:23661758
- bZIP transcription factor complex, BATF3-BATF3: involved in, NAS PMID:23661758
- bZIP transcription factor complex, BATF3-CEBPA: involved in, NAS PMID:23661758
- bZIP transcription factor complex, BATF3-CEBPB: involved in, NAS PMID:20102225
- bZIP transcription factor complex, BATF3-CEBPD: involved in, NAS PMID:20102225
- bZIP transcription factor complex, BATF3-CEBPE: involved in, NAS PMID:23661758
- bZIP transcription factor complex, BATF3-CEBPG: involved in, NAS PMID:23661758
- bZIP transcription factor complex, BATF3-CREB3: involved in, NAS PMID:20102225
- bZIP transcription factor complex, BATF3-DBP: involved in, NAS PMID:23661758
- bZIP transcription factor complex, BATF3-DDIT3: involved in, NAS PMID:23661758
- bZIP transcription factor complex, BATF3-HLF: involved in, NAS PMID:23661758
- bZIP transcription factor complex, BATF3-JUN: involved in, NAS PMID:23661758
- bZIP transcription factor complex, BATF3-JUNB: involved in, NAS PMID:23661758
- bZIP transcription factor complex, BATF3-JUND: involved in, NAS PMID:20102225
- bZIP transcription factor complex, BATF3-MAFF: involved in, NAS PMID:23661758
- bZIP transcription factor complex, BATF3-MAFG: involved in, NAS PMID:23661758
- bZIP transcription factor complex, CEBPA-CEBPB: involved in, NAS PMID:20102225
- bZIP transcription factor complex, CEBPB-CEBPB: involved in, IDA PMID:18647749
- bZIP transcription factor complex, CEBPD-CEBPD: involved in, NAS PMID:20102225
- bZIP transcription factor complex, CEBPE-CEBPE: involved in, NAS PMID:28186491
- bZIP transcription factor complex, CEBPG-CEBPG: involved in, NAS PMID:23661758
- bZIP transcription factor complex, FOS-JUN: involved in, IDA PMID:8628277
- bZIP transcription factor complex, JUN-JUN: involved in, IDA PMID:17283046
- CLOCK-BMAL1 transcription complex: involved in, IEA
- CLOCK-BMAL2 transcription complex: involved in, IEA
- E2F1-DP1 transcription factor complex: involved in, IEA
- E2F4-DP1 transcriptional regulator complex: involved in, IEA
- Embryonic stem cell-specific SWI/SNF ATP-dependent chromatin remodeling complex: involved in, NAS PMID:18809673
- FOXP1 transcription factor homodimer: involved in, IEA
- FOXP1-FOXP2 transcription factor complex: involved in, IEA
- FOXP1-FOXP4 transcription factor complex: involved in, IEA
- FOXP2 transcription factor homodimer: involved in, IEA
- FOXP2-FOXP4 transcription factor complex: involved in, IEA
- FOXP3 transcription factor homodimer: involved in, IEA
- GBAF (SWI/SNF) ATP-dependent chromatin remodeling complex, ACTL6A-BICRA-SMARCA2 variant: involved in, NAS PMID:29374058
- GBAF (SWI/SNF) ATP-dependent chromatin remodeling complex, ACTL6A-BICRA-SMARCA4 variant: involved in, NAS PMID:29374058
- GBAF (SWI/SNF) ATP-dependent chromatin remodeling complex, ACTL6A-BICRAL-SMARCA2 variant: involved in, NAS PMID:29374058
- GBAF (SWI/SNF) ATP-dependent chromatin remodeling complex, ACTL6A-BICRAL-SMARCA4 variant: involved in, NAS PMID:29374058
- GBAF (SWI/SNF) ATP-dependent chromatin remodeling complex, ACTL6B-BICRA-SMARCA2 variant: involved in, NAS PMID:29374058
- GBAF (SWI/SNF) ATP-dependent chromatin remodeling complex, ACTL6B-BICRA-SMARCA4 variant: involved in, NAS PMID:29374058
- GBAF (SWI/SNF) ATP-dependent chromatin remodeling complex, ACTL6B-BICRAL-SMARCA2 variant: involved in, NAS PMID:29374058
- GBAF (SWI/SNF) ATP-dependent chromatin remodeling complex, ACTL6B-BICRAL-SMARCA4 variant: involved in, NAS PMID:29374058
- GCN5-containing ATAC complex: involved in, IDA PMID:22055187
- GTPase HRAS - Son of sevenless homolog 1 complex: involved in, IDA PMID:23027131
- Hypoxia-inducible transcription factor complex, HIF1: involved in, NAS PMID:23033253
- Hypoxia-inducible transcription factor complex, HIF2: involved in, NAS PMID:23434853
- Muscle cell-specific SWI/SNF ATP-dependent chromatin remodeling complex, ACTL6A-ARID1A-SMARCA2 variant: involved in, NAS PMID:11263494
- Muscle cell-specific SWI/SNF ATP-dependent chromatin remodeling complex, ACTL6A-ARID1A-SMARCA4 variant: involved in, NAS PMID:11263494
- Muscle cell-specific SWI/SNF ATP-dependent chromatin remodeling complex, ACTL6A-ARID1B-SMARCA2 variant: involved in, NAS PMID:11263494
- Muscle cell-specific SWI/SNF ATP-dependent chromatin remodeling complex, ACTL6A-ARID1B-SMARCA4 variant: involved in, NAS PMID:11263494
- Muscle cell-specific SWI/SNF ATP-dependent chromatin remodeling complex, ACTL6B-ARID1A-SMARCA2 variant: involved in, NAS PMID:11263494
- Muscle cell-specific SWI/SNF ATP-dependent chromatin remodeling complex, ACTL6B-ARID1A-SMARCA4 variant: involved in, NAS PMID:11263494
- Muscle cell-specific SWI/SNF ATP-dependent chromatin remodeling complex, ACTL6B-ARID1B-SMARCA2 variant: involved in, NAS PMID:11263494
- Muscle cell-specific SWI/SNF ATP-dependent chromatin remodeling complex, ACTL6B-ARID1B-SMARCA4 variant: involved in, NAS PMID:11263494
- Neural progenitor-specific SWI/SNF ATP-dependent chromatin remodeling complex, ARID1A-SMARCA2 variant: involved in, NAS PMID:17340523
- Neural progenitor-specific SWI/SNF ATP-dependent chromatin remodeling complex, ARID1A-SMARCA4 variant: involved in, NAS PMID:17340523
- Neural progenitor-specific SWI/SNF ATP-dependent chromatin remodeling complex, ARID1B-SMARCA2 variant: involved in, NAS PMID:17340523
- Neural progenitor-specific SWI/SNF ATP-dependent chromatin remodeling complex, ARID1B-SMARCA4 variant: involved in, NAS PMID:17340523
- Neuron-specific SWI/SNF ATP-dependent chromatin remodeling complex, ARID1A-SMARCA2 variant: involved in, NAS PMID:17920018
- Neuron-specific SWI/SNF ATP-dependent chromatin remodeling complex, ARID1A-SMARCA4 variant: involved in, NAS PMID:17920018
- Neuron-specific SWI/SNF ATP-dependent chromatin remodeling complex, ARID1B-SMARCA2 variant: involved in, NAS PMID:17920018
- Neuron-specific SWI/SNF ATP-dependent chromatin remodeling complex, ARID1B-SMARCA4 variant: involved in, NAS PMID:17920018
- NKX2-5 transcription factor complex: involved in, IEA
- Polybromo-associated SWI/SNF ATP-dependent chromatin remodeling complex, ACTL6A variant: involved in, NAS PMID:18809673
- Polybromo-associated SWI/SNF ATP-dependent chromatin remodeling complex, ACTL6B variant: involved in, NAS PMID:18809673
- RUNX-CBFB transcription factor complex, RUNX1 variant: involved in, IDA PMID:20483917
- RUNX-CBFB transcription factor complex, RUNX2 variant: involved in, IDA PMID:20591170
- RUNX-CBFB transcription factor complex, RUNX3 variant: involved in, IDA PMID:20591170
- RXRalpha-RARalpha retinoic acid receptor complex: involved in, IEA
- RXRalpha-RARalpha-NCOA2 retinoic acid receptor complex: involved in, IEA
- SREBP-SCAP transcription regulator complex, SREBF1 variant: involved in, IDA PMID:32432943
- SREBP-SCAP transcription regulator complex, SREBF2 variant: involved in, NAS PMID:12242332
- SREBP-SCAP-INSIG sequestering complex, INSIG1-SREBF1 variant: involved in, NAS PMID:12242332
- SREBP-SCAP-INSIG sequestering complex, INSIG1-SREBF2 variant: involved in, NAS PMID:12242332
- SREBP-SCAP-INSIG sequestering complex, INSIG2-SREBF1 variant: involved in, NAS PMID:12242332
- SREBP-SCAP-INSIG sequestering complex, INSIG2-SREBF2 variant: involved in, NAS PMID:12242332
- SWI/SNF ATP-dependent chromatin remodeling complex, ACTL6A-ARID1A-SMARCA2 variant: involved in, NAS PMID:11263494
- SWI/SNF ATP-dependent chromatin remodeling complex, ACTL6A-ARID1A-SMARCA4 variant: involved in, NAS PMID:11263494
- SWI/SNF ATP-dependent chromatin remodeling complex, ACTL6A-ARID1B-SMARCA2 variant: involved in, NAS PMID:11263494
- SWI/SNF ATP-dependent chromatin remodeling complex, ACTL6A-ARID1B-SMARCA4 variant: involved in, NAS PMID:11263494
- SWI/SNF ATP-dependent chromatin remodeling complex, ACTL6B-ARID1A-SMARCA2 variant: involved in, NAS PMID:11263494
- SWI/SNF ATP-dependent chromatin remodeling complex, ACTL6B-ARID1A-SMARCA4 variant: involved in, NAS PMID:11263494
- SWI/SNF ATP-dependent chromatin remodeling complex, ACTL6B-ARID1B-SMARCA2 variant: involved in, NAS PMID:11263494
- SWI/SNF ATP-dependent chromatin remodeling complex, ACTL6B-ARID1B-SMARCA4 variant: involved in, NAS PMID:11263494
- TFTC histone acetylation complex: involved in, IDA PMID:9603525

Identifier: GO:0006357
Synonyms: regulation of transcription from Pol II promoter; regulation of transcription from RNA polymerase II promoter
Parent terms: is a regulation of DNA-templated transcription
Regulates: regulates transcription by RNA polymerase II
Child terms with annotated genes: negative regulation of transcription by RNA polymerase II (953); carbon catabolite regulation of transcription from RNA polymerase II promoter (1); positive regulation of transcription by RNA polymerase II (1161); regulation of transcription initiation by RNA polymerase II (79); regulation of snRNA transcription by RNA polymerase II (10)
